Organism: Macaca mulatta
Source: Gene Ontology annotations
Aspect: biological process
Evidence codes: IBA biological aspect of ancestor; IEA electronic annotation

Genes annotated directly (5):
- CENPC (centromere protein C): involved in, IBA
- CHAMP1 (chromosome alignment maintaining phosphoprotein 1): involved in, IBA; IEA
- MAD1L1 (mitotic arrest deficient 1 like 1): involved in, IBA
- NDC80 (NDC80 kinetochore complex component): involved in, IBA; IEA
- NUF2 (NUF2 component of NDC80 kinetochore complex): involved in, IBA

Genes annotated directly: involved in, IEA (8):
- SKA1 (spindle and kinetochore associated complex subunit 1)
- KIF2C (kinesin family member 2C)
- SKA3 (spindle and kinetochore associated complex subunit 3)
- SKA2 (spindle and kinetochore associated complex subunit 2)
- CDT1 (chromatin licensing and DNA replication factor 1)
- MIS12 (MIS12 kinetochore complex component)
- CENPE (centromere protein E)
- MAPRE1 (microtubule associated protein RP/EB family member 1)

Further genes annotated to more specific terms (2):
- AURKB (aurora kinase B)
- BOD1 (biorientation of chromosomes in cell division 1)

GO term: attachment of mitotic spindle microtubules to kinetochore
The cellular process in which spindle microtubules become physically associated with the proteins making up the kinetochore complex in mitosis.
Identifier: GO:0051315
Synonyms: attachment of spindle microtubules to kinetochore involved in mitosis; attachment of spindle microtubules to kinetochore involved in mitotic sister chromatid segregation; attachment of spindle microtubules to mitotic chromosome
Parent terms: is a attachment of spindle microtubules to kinetochore; is a mitotic cell cycle process; part of mitotic metaphase chromosome alignment
Child terms with annotated genes: lateral attachment of mitotic spindle microtubules to kinetochore (1); mitotic sister chromatid biorientation (2)
